Organism: Homo sapiens
Source: Harmonizome dataset GeneRIF Biological Term Annotations
Set type: biological term
Association: gene-biological term associations from literature-supported statements describing functions of genes
Measurement: association by literature curation

Genes (101):
- AXIN2 (axin 2)
- NTF3 (neurotrophin 3)
- PTH1R (parathyroid hormone 1 receptor)
- PCNT (pericentrin)
- BAX (BCL2 associated X, apoptosis regulator)
- EDA (ectodysplasin A)
- EFNB2 (ephrin B2)
- CHDH (choline dehydrogenase)
- TNFRSF1A (TNF receptor superfamily member 1A)
- BDNF (brain derived neurotrophic factor)
- MFN2 (mitofusin 2)
- TBX3 (T-box transcription factor 3)
- BCL2 (BCL2 apoptosis regulator)
- FOS (Fos proto-oncogene, AP-1 transcription factor subunit)
- PRKAR1A (protein kinase cAMP-dependent type I regulatory subunit alpha)
- RPS6KA3 (ribosomal protein S6 kinase A3)
- MSX1 (msh homeobox 1)
- ODAM (odontogenic, ameloblast associated)
- MGP (matrix Gla protein)
- EP300 (EP300 lysine acetyltransferase)
- CXCL8 (C-X-C motif chemokine ligand 8)
- CTNNBIP1 (catenin beta interacting protein 1)
- BMP2 (bone morphogenetic protein 2)
- MET (MET proto-oncogene, receptor tyrosine kinase)
- LEP (leptin)
- GDNF (glial cell derived neurotrophic factor)
- SP7 (Sp7 transcription factor)
- BIRC3 (baculoviral IAP repeat containing 3)
- GDAP1 (ganglioside induced differentiation associated protein 1)
- F5 (coagulation factor V)
- P2RX3 (purinergic receptor P2X 3)
- TRPV1 (transient receptor potential cation channel subfamily V member 1)
- PRKAR2A (protein kinase cAMP-dependent type II regulatory subunit alpha)
- APP (amyloid beta precursor protein)
- NEFL (neurofilament light chain)
- POSTN (periostin)
- FGF3 (fibroblast growth factor 3)
- TGFB3 (transforming growth factor beta 3)
- TIMP1 (TIMP metallopeptidase inhibitor 1)
- DSPP (dentin sialophosphoprotein)
- TP63 (tumor protein p63)
- FGF10 (fibroblast growth factor 10)
- NGF (nerve growth factor)
- FGFR2 (fibroblast growth factor receptor 2)
- PAX9 (paired box 9)
- PRNP (prion protein (Kanno blood group))
- BMP4 (bone morphogenetic protein 4)
- KIT (KIT proto-oncogene, receptor tyrosine kinase)
- ALPL (alkaline phosphatase, biomineralization associated)
- RLN1 (relaxin 1)
- ZG16B (zymogen granule protein 16B)
- MT-ATP6 (mitochondrially encoded ATP synthase 6)
- VEGFA (vascular endothelial growth factor A)
- DMP1 (dentin matrix acidic phosphoprotein 1)
- BMP7 (bone morphogenetic protein 7)
- GLI3 (GLI family zinc finger 3)
- SERPINB5 (serpin family B member 5)
- KDM6B (lysine demethylase 6B)
- IL1A (interleukin 1 alpha)
- GJB1 (gap junction protein beta 1)
- MKI67 (marker of proliferation Ki-67)
- MMP20 (matrix metallopeptidase 20)
- IRF6 (interferon regulatory factor 6)
- MTNR1A (melatonin receptor 1A)
- GJA1 (gap junction protein alpha 1)
- CD34 (CD34 molecule)
- VDR (vitamin D receptor)
- WNT6 (Wnt family member 6)
- CASP8 (caspase 8)
- FGD4 (FYVE, RhoGEF and PH domain containing 4)
- MMP1 (matrix metallopeptidase 1)
- NTF4 (neurotrophin 4)
- MDK (midkine)
- TRPS1 (transcriptional repressor GATA binding 1)
- NRTN (neurturin)
- SHH (sonic hedgehog signaling molecule)
- CCN2 (cellular communication network factor 2)
- IGHMBP2 (immunoglobulin mu DNA binding protein 2)
- WNT10A (Wnt family member 10A)
- DLX3 (distal-less homeobox 3)
- SACK1H (scaffolding CK1 anchoring protein H)
- CSF1 (colony stimulating factor 1)
- FAM20A (FAM20A golgi associated secretory pathway pseudokinase)
- AJAP1 (adherens junctions associated protein 1)
- SOD1 (superoxide dismutase 1)
- IL11 (interleukin 11)
- HSPA5 (heat shock protein family A (Hsp70) member 5)
- TUFT1 (tuftelin 1)
- TP53 (tumor protein p53)
- RUNX2 (RUNX family transcription factor 2)
- KCNJ11 (potassium inwardly rectifying channel subfamily J member 11)
- CDH1 (cadherin 1)
- NHS (NHS actin remodeling regulator)
- TNF (tumor necrosis factor)
- PLD2 (phospholipase D2)
- MPZ (myelin protein zero)
- MMP9 (matrix metallopeptidase 9)
- IL1B (interleukin 1 beta)
- APC (APC regulator of Wnt signaling pathway)
- SOX2 (SRY-box transcription factor 2)
- OGG1 (8-oxoguanine DNA glycosylase)

Set: tooth
1: One of the hard bony appendages that are borne on the jaws or in many of the lower vertebrates on other bones in the walls of the mouth or pharynx and serve especially for the prehension and mastication of food and as weapons of offense and defense. 2: Any of various usually hard and sharp processes especially about the mouth of an invertebrate. (BRENDA Tissue and Enzyme Source Ontology, BTO_0000397)
